# MRCS syndrome

Organism: Homo sapiens
Source: Orphanet rare diseases and associated genes

MRCS syndrome is a rare, genetic retinal dystrophy disorder characterized by bilateral microcornea, rod-cone dystrophy, cataracts and posterior staphyloma, in the absence of other systemic features. Night blindness is typically the presenting manifestation and nystagmus, strabismus, astigmatism and angle closure glaucoma may be associated findings. Progressive visual acuity deterioration, due to pulverulent-like cataracts, results in poor vision ranging from no light perception to 20/400.

Associated genes (1):
- BEST1 (bestrophin 1): disease-causing germline mutation(s), PMID:15452077

Identifier: ORPHA:263347
Parent terms: is a Syndromic genetic cataract; is a Rare genetic isolated progressive predominantly macular disorder; is a Rare isolated progressive predominantly macular disorder; is a Syndromic cataract
